Hyper-beta-alaninemia
Homo sapiens, Enrichr library DisGeNET

Set type: genes associated with a disease
Resource: https://www.disgenet.org

Genes (15):
- ATP5F1A (ATP synthase F1 subunit alpha)
- CA5A (carbonic anhydrase 5A)
- COQ9 (coenzyme Q9)
- FBXL4 (F-box and leucine rich repeat protein 4)
- MIPEP (mitochondrial intermediate peptidase)
- MRPL3 (mitochondrial ribosomal protein L3)
- PC (pyruvate carboxylase)
- PDHA1 (pyruvate dehydrogenase E1 subunit alpha 1)
- PDHX (pyruvate dehydrogenase complex component X)
- PNPLA8 (patatin like domain 8, phospholipase A2)
- POLG (DNA polymerase gamma, catalytic subunit)
- RRM2B (ribonucleotide reductase regulatory TP53 inducible subunit M2B)
- TMEM70 (transmembrane protein 70)
- TRMT10C (tRNA methyltransferase 10C, mitochondrial RNase P subunit)
- TYMP (thymidine phosphorylase)
